# PMC4490472 F2

Organism: Homo sapiens
Source: Enrichr library PFOCR Pathways 2023
Set type: genes read from a pathway figure of a published paper
Resource: https://pfocr.wikipathways.org/

Genes (13):
- TNKS (tankyrase)
- LEP (leptin)
- PDK1 (pyruvate dehydrogenase kinase 1)
- APC (APC regulator of Wnt signaling pathway)
- PTEN (phosphatase and tensin homolog)
- LRP6 (LDL receptor related protein 6)
- JAG1 (jagged canonical Notch ligand 1)
- MTOR (mechanistic target of rapamycin kinase)
- CUL1 (cullin 1)
- LRP5 (LDL receptor related protein 5)
- SKP2 (S-phase kinase associated protein 2)
- CUL5 (cullin 5)
- JAK2 (Janus kinase 2)

Study: PMC4490472
